Transcription factor: IDD4 (indeterminate(ID)-domain 4)
Species: Arabidopsis thaliana
Database: UniBind robust binding sites
Method: ChIP-seq peaks with a well-placed motif match, within 1000 bases of a transcription start site

Genes with a site, most supported first (573):
AT1G01500, NAC003, AT1G02660, AT1G02670, AT1G02740, AT1G02750, BGLU11, AT1G03457, AT1G03730, ERF10, AT1G03810, ABCC5, CRY2, AT1G04490, AT1G04780, AT1G04790, CALS1, ORA59, MYB13, AT1G04603, AT1G07590, MT1A, AT1G04753, AT1G11370, AT1G11380,
AT1G11710, AT1G04987, CYP71B2, AT1G04997, RTFL17, AT1G05003, AT1G14270, PKS2, AT1G14580, AT1G14600, AT1G14770, AT1G15290, AT1G15420, AT1G15430, AT1G17090, AT1G05373, AT1G05377, RABA6b, NUDT4, AT1G19110, AT1G05473, JAZ1, AT1G05483, AT1G05487, AT1G19230,
AT1G19460, AT1G19660, iqd32, AT1G20310, ASG5, IGMT3, AT1G21738, AT1G21740, UGT85A1, AT1G22882, SPDS1, PFT1, AT1G25550, TEM1, SOFL1, AT1G26208, AT1G06023, AT1G27752, DPL1, PUP1, NSL1, AT1G28580, AT1G28600, NUDX25, ERD4,
AT1G30700, ADR1, AT1G33590, PHI-1, AT1G45170, AT1G45180, AT1G48280, SCL3, AT1G51805, LYK3, AT1G52615, AT1G52618, AT1G53380, ATG12A, AT1G54740, AT1G08087, NAC1, Cand1, AT1G58420, AT1G58460, AT1G58602, AT1G08497, AT1G08573, CuAO1, AT1G63880,
DAL1, AT1G08673, AT1G64625, AT1G08757, AT1G65830, ABO3, AT1G08953, AT1G67720, IDD14, BBX14, AT1G68526, TADA, PHYLLO, NAP, FH8, AT1G09147, AT1G09173, AT1G71710, SUC1, GER1, AT1G72620, AT1G72700, AT1G09353, AT1G72940, AT1G09357,
AT1G72950, AT1G73390, MYB31, GASA6, AT1G74790, AT1G74929, ORA47, AT1G74940, AT1G09543, AT1G75180, AT1G75190, AT1G09577, CLV1, CDSP32, CML38, AT1G09697, ACR3, AT1G77145, AT1G77500, AT1G79520, AT1G79529, AT1G79600, TPR1, AT1G80630, AT1G80640,
AT2G01667, TOM3, PSKR1, LOV1, AT2G02455, PLPB, AT2G03350, RIPK, AGL44, SQN, BLH7, AT2G06625, PAP10, AT2G16750, AT2G06945, AT2G17710, MPK7, HB24, DGK3, AT2G18780, PHYB, AT2G18860, AT2G18969, AT2G19780, MIOX2,
AT2G21120, AT2G21520, AT2G07445, AT2G22426, AT2G22590, AT2G23690, AT2G07975, AT2G07985, ALDH11A3, WRKY17, AT2G25200, AT2G25690, AT2G25735, AT2G25737, PYL2, AT2G28790, TRI, AT2G30020, NET4B, RPT2, ERF15, TEJ, SOBIR1, AT2G32520, CSLB03,
TBL37, AT2G34325, LHB1B2, LHB1B1, AT2G34610, AT2G08780, AT2G08805, ProT3, AT2G36600, AT2G36770, UGT73C6, GSL8, AT2G36860, NAKR2, AT2G08940, AT2G39130, AT2G40430, MYBC1, GLU2, ACA4, AT2G41890, AT2G42030, AT2G09380, AT2G42955, AT2G43240,
AT2G09445, AT2G09450, HOL1, ITPK4, AT2G43990, AT2G45180, GAE4, BEN1, AT2G45920, ABCC4, AT3G01520, SAMDC, NAC047, AT3G01595, AT3G05050, RLP32, INVH, AT3G05830, AT3G05936, TBL10, AT3G06085, AT3G06150, AT3G06160, SFR2, AT3G06760,
iPGAM2, AT3G08600, AT3G08636, AT3G08640, ATSIK, AT3G11760, AT3G02605, BRG3, AT3G13000, BGAL1, AT3G14060, AT3G14067, AT3G02895, NTMC2T6.2, AT3G14595, AT3G15200, AT3G15350, DELTA-TIP, AT3G03345, AT3G03475, MTO3, AT3G17400, C2, AT3G03615, BGLU44,
AT3G03705, PERK6, AT3G18815, RAB7B, AT3G03875, AT3G19690, PYRB, AT3G20340, AT3G22104, WNK2, AT3G23690, AT3G04745, AT3G25590, AT3G25700, AOC1, AT3G05045, AFB2, AT3G28040, CSLC04, ABCB15, AT3G29000, AT3G29010, SDR4, NIT1, AT3G45260,
PHOT1, AT3G07435, AT3G46540, AT3G07545, RABA2c, GTR1, AT3G07845, ALDH2B4, AT3G07945, AT3G49115, PRXCB, ATG13, KICP-02, AT3G50380, AT3G08125, AT3G08130, IDD2, AT3G50790, AT3G50800, IQD20, AT3G51390, FER, AT3G52060, AT3G52070, AT3G52075,
AT3G52920, PAL2, AT3G53380, AT3G53390, AT3G53810, PTR1, AT3G54680, BME3, SZF1, AT3G56390, AT3G56590, AT3G08765, SDP1-LIKE, AT3G57450, AT3G09045, AT3G09185, PIL6, AT3G59150, AT3G59765, AT3G59940, DL1E, AT3G60200, AT3G60286, AT3G60290, CYCP3;2,
TRM14, AT3G61420, SLD1, AGP20, HB-12, AT3G61920, PIL2, AT3G09775, AT3G62640, AT3G62650, AT3G63003, AT3G63006, AT3G09935, PIP1;4, AT4G00700, AT4G03855, WRKY47, KCO5, AT4G04115, RBP-DR1, ALN, MYB74, AT4G05240, AT4G08850, EXO,
AT4G09035, CINV2, AT4G09520, AT4G11450, AGL14, LRX3, ATCSLA15, AT4G14930, AT4G15080, BAM5, AT4G15545, AT4G16380, AT4G16680, AT4G17098, ERF-1, AT4G17800, CIPK12, HSF A4A, EDR2, AT4G20860, AT4G21930, AT4G23530, AT4G24110, GRF8, AT4G07385,
CBF1, RS40, LAF1, GPP1, AT4G26400, AT4G26410, AT4G27657, AT4G28030, UMAMIT33, AT4G28790, SIP3, AT4G32020, EDA39, AT4G33160, ADC2, AT4G09045, AT4G09055, WOX13, NTL9, AT4G36000, AT4G36370, RCE1, GGPS1, HSF4, AT4G37100,
AT4G37240, AT4G09495, KAI2, AT4G37480, AT4G37550, AT4G38810, GH9B18, BZS1, RD19, AT4G39900, AT4G40080, mSFC1, FER1, AT5G01610, CIPK15, AT5G00795, AT5G00800, AT5G01850, RPL, ZAT6, SUVH1, CEV1, AT5G05180, AT5G05598, AT5G05600,
LOG7, AT5G06800, AT5G06970, AT5G06980, BAG3, BON2, AT5G07790, AT5G08650, AT5G08660, AT5G01565, AT5G01575, MIR166d, AT5G01605, AT5G09800, SYTD, AGP15, NDL2, LRP1, AT5G01995, AT5G02015, AT5G13360, AT5G02485, AT5G02555, KAN, AT5G17760,
AT5G02775, AT5G02785, AT5G18310, AT5G18590, AT5G19250, AT5G03095, AT5G19730, AT5G20190, AT5G20700, MIR1888a, AT5G21100, AT5G23850, AT5G35560, HK2, AT5G36160, RBCS3B, AT5G39895, AT5G40540, AT5G40690, CLC-A, BTI3, AT5G06185, AT5G41730, AT5G41740, AT5G41810,
AT5G42010, BG_PPAP, AT5G42110, GALS2, CHR4, AT5G45720, PTR3, U6.29, WRKY8, SSP4, AT5G06935, AT5G06945, ERF2, AT5G47550, TDT, AT5G07015, AT5G47635, NF-YB2, AT5G49215, CP1, WRKY48, HVA22E, AT5G07705, ATTPPA, AT5G07835,
AT5G07845, AT5G52050, AT5G52840, AT5G52882, AT5G54020, MRE11, IAMT1, NOI, AT5G57710, WNK4, PSY1, AT5G58660, AT5G59732, REV, ERF104, AT5G09035, AT5G62130, GT18, BAG7, MYB96, AT5G62570, AT5G62573, AT5G09085, HA11, AT5G09170,
FLS5, HAM1, C/VIF2, AT5G65440, AT5G65445, UBP17, AT5G65613, AT5G65615, AT5G65620, BAM1, AT5G65920, ARO2, AT5G66590, AT5G09695, IDD1, AT5G09775, AT5G66820, EPS1, AT5G67170, DEAR2, AT5G67290, AT5G09875, CGLD27
